Organism: Mus musculus
Source: Gene Ontology annotations
Aspect: molecular function
Evidence codes: IBA biological aspect of ancestor

Genes annotated directly (1):
- Msh3 (mutS homolog 3): contributes to, IBA

Further genes annotated to more specific terms (4):
Pms2, Msh2, Pcna, Msh6

GO term: DNA insertion or deletion binding
Binding to a double-stranded DNA region containing an insertion or a deletion.
Identifier: GO:0032135
Synonyms: insertion binding
Parent terms: is a mismatched DNA binding
Child terms with annotated genes: single base insertion or deletion binding (4); dinucleotide insertion or deletion binding (3)
